# NCI-H526

Organism: Homo sapiens
Source: Enrichr library DepMap WG CRISPR Screens Broad CellLines 2019
Set type: genes whose CRISPR knockout reduces the fitness of a cancer cell line
Resource: https://depmap.org/

Genes (303):
AAAS, ABCG1, ABHD17A, ACLY, ADAR, AGBL4, AGO1, AHCYL1, ANKRD11, ANKS6, ANXA9, APC, ARID1A, ARID3A, ARMH3, ASCL2, ASPM, ASPSCR1, ATG4B, ATP2B4, ATP5F1A, ATP5PB, ATP5PF, ATP5PO, ATP6V0D1,
BAK1, BCAN, BCL9L, BHLHA15, BIRC6, BOLA1, BRD2, BRD8, BTG1, CA5A, CAD, CARS2, CBLN1, CCDC144A, CCDC144NL, CCDC78, CCNE1, CDC25B, CDC42SE1, CDCA3, CDH15, CDK5RAP2, CENPF, CERS2, CHP1,
CHTF18, CIT, CKS1B, CLK2, CMIP, COA3, COA5, COA6, COG6, COIL, COPS9, COX10, COX11, COX18, COX4I1, COX6A1, CS, CTAGE9, DCAF6, DCST2, DDX19B, DDX28, DGCR8, DHX38, DLST,
DMRTA2, DNAJA1, DNAJB11, DNAJB6, DNAJC5G, DNMT1, DPH1, DPPA5, DROSHA, E2F1, E2F3, EED, EEF1AKMT2, ELOF1, EP300, EPC2, EPSTI1, FABP5, FCGR1BP, FDFT1, FDX1, FLII, FOXM1, FSAF1, FURIN,
GABPB2, GADD45GIP1, GATAD2B, GCSH, GNB2, GOLGA6L6, GOLGA8N, GOLGA8R, GOLPH3L, GON4L, GTF2F1, H2BC3, H3C1, HAX1, HCRTR1, HEATR3, HMX3, HNRNPA0, HNRNPA1L2, IDE, IFNLR1, IGF1R, IGF2BP2, IGF2BP3, INTS12,
IPPK, IRS2, KIR2DL1, KMT2D, KMT5A, KRT17, KRT18, KRT79, KRTAP9-4, LARP4, LATS2, LCE1E, LCE2A, LIN52, LIN54, LINC02875, LRP8, LRRC15, LRWD1, LUC7L2, MAPKAP1, MARCHF5, MBD3, MCRS1, MED15,
MED24, MED27, MEX3B, MOK, MRM2, MRPL22, MRPL23, MRPL24, MRPL30, MRPL37, MRPL46, MRPL47, MRPL51, MRPS18C, MRPS2, MRPS28, MT2A, MTERF4, MYL12B, MYLK2, MYO18A, NBPF15, NCOA4, NDUFA10, NDUFB3,
NDUFB7, NDUFS8, NECTIN4, NFYA, NIBAN1, NOA1, NUP37, NXT1, OGDH, OGFOD1, OGFR, OR1E2, OR7G2, OSBP, OTX1, PAICS, PARN, PARP10, PFDN4, PI4KB, PIAS1, PIK3CA, PIP5K1A, PLEKHN1, POLQ,
POU2AF2, POU2F3, PPIAL4G, PRAMEF17, PRR22, PRUNE1, PSAT1, PSG8, PSPC1, PTCD1, PTMA, PTTG1, PYGO2, RAB26, RBM33, RBM34, RBX1, RC3H1, RER1, RHOF, RIPK3, RNF115, RNF146, RPL13A, RPL26L1,
RPUSD4, RUSC1, RXRG, SAMD4B, SCNM1, SCO1, SEC23B, SET, SETD1B, SGPP1, SIVA1, SLAMF9, SLC16A5, SLC20A1, SLC25A19, SLC26A8, SLC2A1, SLC35G6, SLC3A2, SLC4A5, SMARCA4, SMG8, SMUG1, SOX10, SOX4,
SOX9, SPDYE1, SPEF1, ST6GALNAC4, STXBP1, SV2A, TAF12, TAF13, TAF1A, TAF3, TAF4, TAF6L, TBC1D29P, TMEM127, TMEM97, TPM2, TPM3, TPM4, TREML2, TRIM49C, TRIM54, TRIP6, TRNP1, TSC22D2, TSSK3,
TULP1, TVP23C, TWF1, UBE2C, UBE2G2, UBE2J2, UBE2K, UBE2Q1, UCN, UMPS, UNK, UQCC2, UXS1, VPS72, WBP1L, WDR59, WDR86, WSB2, YPEL1, ZDHHC16, ZFTRAF1, ZMIZ1, ZNF133, ZNF143, ZNF335,
ZNF506, ZNF511, ZNF577
